GO term: mitochondrial electron transport, cytochrome c to oxygen
Species: Schizosaccharomyces pombe
Database: Gene Ontology annotations
Description: The transfer of electrons from cytochrome c to oxygen that occurs during oxidative phosphorylation, mediated by the multisubunit enzyme known as complex IV.
Identifier: GO:0006123
Parent terms: is a aerobic electron transport chain; part of mitochondrial ATP synthesis coupled electron transport
Aspect: biological process
Evidence codes: IBA biological aspect of ancestor; IC inferred by curator; IEA electronic annotation; IMP mutant phenotype; ISO sequence orthology; NAS non-traceable author statement

Genes annotated directly (13):
- cox1 (cytochrome oxidase subunit 1): involved in, NAS PMID:37939086; ISO
- cox12 (cytochrome c oxidase subunit VIb): involved in, IC; NAS PMID:37939086
- cox13 (cytochrome c oxidase subunit VIa): involved in, NAS PMID:37939086; IBA
- cox2 (cytochrome oxidase subunit 2): involved in, IMP PMID:24177952; NAS PMID:37939086; IEA
- cox3 (cytochrome oxidase subunit 3): involved in, IMP PMID:24177952; NAS PMID:37939086; IBA; IEA
- cox4 (cytochrome c oxidase subunit IV): involved in, NAS PMID:37939086; IEA; IBA
- cox5 (cytochrome c oxidase subunit V): involved in, NAS PMID:37939086; IEA; IBA
- cox6 (cytochrome c oxidase subunit VI): involved in, NAS PMID:37939086; IEA; IBA
- cox7 (cytochrome c oxidase subunit VII Cox7): involved in, NAS PMID:37939086; ISO
- cox8 (cytochrome c oxidase subunit VIII): involved in, NAS PMID:37939086; IEA; IBA
- cox9 (cytochrome c oxidase subunit VIIa): involved in, NAS PMID:37939086; IEA; IBA
- cyc1 (cytochrome c): involved in, IBA
- erv1 (sulfhydryl oxidase): involved in, ISO

Complexes and other annotated entities (1):
- Mitochondrial respiratory chain complex IV: involved in, NAS PMID:37939086
